HIVEP2 human tf ARCHS4 coexpression
Homo sapiens, Enrichr library ARCHS4 TFs Coexp

Set type: genes whose expression correlates most with the named gene across public RNA-seq samples
Resource: http://amp.pharm.mssm.edu/archs4

Genes (299):
CH17-472G23.4, PHF24, PTK2B, SIRPA, MYO9B, KDM2A, RBL2, PRKCB, ATXN7L3, PTPRC, KCNA1, KCNQ5, LEF1, THRA, DDX17, EHBP1L1, OGT, RALGDS, FAM168A, MACF1, PPP1R9B, CD6, MAPK8IP3, PARP14, ATG2B,
BTN3A3, NFKB2, MYCBP2, PPTC7, IDS, ISY1-RAB43, DOCK8, LENG8, RASSF5, PIP5K1C, PLEKHA2, MARF1, MECP2, MADD, PCNX1, RASGRF1, TMEM63A, BSN, HTT, RP11-564A8.8, SRRM2, NGEF, AKNA, LONRF2, TEF,
SNPH, IQGAP1, SLC1A2, GRIN2B, ELK4, LMTK2, DOCK2, PRKCE, MPRIP, CHD3, RBFOX1, SUN2, TNIP1, IKZF1, UBR3, SLFN5, CACNA1I, NR3C1, TAP2, GABBR1, NFKB1, ZNF831, PPP3R1, CAB39, DLGAP1,
SETD1B, MYH9, SEPTIN9, SORL1, BLTP1, FYB1, SLC12A6, CFLAR, GPRIN3, BCL11B, ATP8A1, PLEKHM2, IGF2R, ERBIN, JADE2, P2RY10, KAT6A, NLRP1, CAMK4, BICRAL, INPP4A, ATP11B, ITSN2, CD5, RASGRF2,
ADD1, UTRN, FNBP1, AGAP2, SBF1, TEP1, PPP2R2C, CARD11, ZAP70, SPOCK2, DGKZ, SYNE3, KDM6B, ASXL2, PFKFB3, KMT2D, DNAJB2, ARAP2, DNAJC6, ATP2B2, WNK1, CAMK2A, DDN, NR2C2, GIMAP8,
KCNAB2, SOD2, UBR4, RNF213, RPH3A, KCNH1, KIF5A, PTPRJ, CARMIL2, TICAM1, CAMTA2, IPCEF1, MAP3K5, MAML2, APOL6, AK5, SPTAN1, CHN1, VSNL1, JAK1, TRIP12, NFAT5, WDFY3, MEF2D, CTD-2207O23.3,
ATP2A2, RNF19B, LCP2, LNPEP, TPPP, SMARCA2, N4BP1, RASGRP1, IQSEC1, GAS7, PRDM2, STK4, SLC6A17, KDM7A, RP11-686D22.10, FRMPD4, CYLD, PSD3, CYFIP2, ABR, KLF9, AHNAK, PIK3R1, CALCOCO1, MTURN,
FAIM2, SMG1, SPTBN1, ADAM22, PRKCH, HPCAL4, DOCK10, PCGF5, STRN, KCNA2, ASH1L, RASA3, MINK1, VPS13D, SIPA1L1, SECISBP2L, HERC1, HECTD4, GRIN1, SEMA4D, KCNJ9, NFATC1, ATP8B2, AAK1, ADCY1,
PI4KA, TRAF1, RALGAPB, USF2, ARHGEF3, DYNC1H1, ETS1, PDE4DIP, EVL, CLSTN3, HUWE1, MAP1A, RNF169, TMC8, SYNGAP1, DNAH1, ABLIM1, SIK3, TGOLN2, CAMKK2, GBP2, CALM1, DLG4, ARHGEF1, WIPF1,
SSH2, GRIN2A, IL7R, EHD1, NLRC5, ITPKB, CREBBP, CDKN1B, CALM3, ATM, DENND2D, USP12, SV2B, MEF2C, MLLT6, AKAP11, ANK2, SBNO2, TMOD2, CBX7, TCF7, SYNJ1, ARHGAP26, PACS1, CCDC88C,
GVINP1, ITK, CIC, PPP1R16B, RAPGEF5, SPTBN4, RORA, IKZF3, ZZEF1, SLC12A5, KIAA0513, TLE5, EEIG1, MYO5A, OGFRL1, PDPK1, DOCK9, ARHGAP30, DYRK1A, CLSTN1, SYNE1, ZBTB4, PCDHGC5, KLF13, RAPGEF1,
SMCR8, YWHAG, AKAP13, ATXN1, FAM53B, IL4R, SYN2, MBNL1, MAPKAPK2, ARHGEF11, SUPT6H, GABRA1, SLC6A7, IL10RA, BCL2, TACC1, CTB-133G6.1, PPP3CB, NCDN, CYTH1, SETX, FCMR, VPS13C, TRANK1
